Organism: Mus musculus
Source: Gene Ontology annotations
Aspect: biological process
Evidence codes: IBA biological aspect of ancestor; IDA direct assay; IEA electronic annotation; IGI genetic interaction; IMP mutant phenotype; ISO sequence orthology; ISS sequence or structural similarity; NAS non-traceable author statement; TAS traceable author statement

Genes annotated directly (131):
- Aars1 (alanyl-tRNA synthetase 1): acts upstream of or within, IMP (occurs in cerebellum; negatively regulates neuron apoptotic process) PMID:16906134
- Adam8 (a disintegrin and metallopeptidase domain 8): involved in, IDA PMID:14761956
- Adnp (activity-dependent neuroprotective protein): acts upstream of or within, IDA (negatively regulates neuron apoptotic process) PMID:10037502 | involved in, ISO; IEA
- Agap2 (ArfGAP with GTPase domain, ankyrin repeat and PH domain 2): acts upstream of or within, ISO | involved in, IBA; ISO; IEA
- Agt (angiotensinogen): acts upstream of or within, IMP (occurs in hippocampus; negatively regulates neuron apoptotic process) PMID:9310306
- Alkbh1 (alkB homolog 1, histone H2A dioxygenase): acts upstream of or within, IDA PMID:16860792
- Ambra1 (autophagy/beclin 1 regulator 1): acts upstream of or within, IMP PMID:17589504
- Angpt1 (angiopoietin 1): acts upstream of or within, IDA (negatively regulates neuron apoptotic process) PMID:19409199; IGI with Tek (negatively regulates neuron apoptotic process) PMID:19409199
- Atp7a (ATPase, copper transporting, alpha polypeptide): acts upstream of or within, IMP (occurs in hippocampus; negatively regulates neuron apoptotic process) PMID:17003121
- Axl (AXL receptor tyrosine kinase): acts upstream of or within, IGI with Tyro3 (occurs in forebrain; negatively regulates neuron apoptotic process) PMID:18787040; IMP PMID:18787040
- Barhl1 (BarH like homeobox 1): acts upstream of or within, IMP (occurs in cochlea; negatively regulates neuron apoptotic process) PMID:12091321; IMP (occurs in superior colliculus; negatively regulates neuron apoptotic process) PMID:16752387
- Bax (BCL2-associated X protein): acts upstream of or within, IDA (negatively regulates neuron apoptotic process) PMID:8625820
- Bbs10 (Bardet-Biedl syndrome 10): acts upstream of or within, IMP PMID:36700052
- Bcl2 (B cell leukemia/lymphoma 2): acts upstream of or within, IMP (occurs in trigeminal ganglion) PMID:10762311; IMP (occurs in inferior vagus ganglion; negatively regulates neuron apoptotic process) PMID:10762311; IMP (occurs in cochlea; negatively regulates neuron apoptotic process) PMID:11027399; IDA (occurs in face; negatively regulates neuron apoptotic process) PMID:7472523; 3 more
- Bcl2l1 (BCL2-like 1): acts upstream of or within, IGI with Casp9 (occurs in nervous system; negatively regulates neuron apoptotic process) PMID:11150333; IMP (occurs in nervous system; negatively regulates neuron apoptotic process) PMID:11150333; IDA (occurs in hippocampus) PMID:15231831; IDA (negatively regulates neuron apoptotic process) PMID:7753802; 2 more
- Bdnf (brain derived neurotrophic factor): acts upstream of or within, IMP (occurs in pons; negatively regulates neuron apoptotic process) PMID:15869495; IMP (occurs in vestibulo-cochlear ganglion; negatively regulates neuron apoptotic process) PMID:8861722 | involved in, IBA
- Bhlhb9 (basic helix-loop-helix domain containing, class B9): involved in, IDA PMID:21199326
- Birc5 (baculoviral IAP repeat-containing 5): acts upstream of or within, IMP (occurs in telencephalon) PMID:16049172; IMP (occurs in retina) PMID:16049172; IMP (occurs in spinal cord) PMID:16049172; IMP (occurs in cerebellum) PMID:16049172; 1 more
- Bok (BCL2-related ovarian killer): involved in, IMP PMID:27098698
- Braf (B-Raf proto-oncogene, serine/threonine kinase): acts upstream of or within, IMP (occurs in forebrain) PMID:16980614; IMP (occurs in cerebral cortex) PMID:16980614 | involved in, ISO
- Cacna1a (calcium channel, voltage-dependent, P/Q type, alpha 1A subunit): acts upstream of or within, IMP (occurs in cerebellum Purkinje cell layer; negatively regulates neuron apoptotic process) PMID:4941467; IMP (occurs in cerebellum internal granule cell layer; negatively regulates neuron apoptotic process) PMID:8929530; IMP (occurs in cerebellum Purkinje cell layer; negatively regulates neuron apoptotic process) PMID:8929530
- Cblc (Cbl proto-oncogene c): acts upstream of or within, IDA PMID:18753381
- Ccnd1 (cyclin D1): acts upstream of or within, IMP PMID:26876175
- Cd2ap (CD2-associated protein): acts upstream of or within, IDA PMID:18753381
- Cebpb (CCAAT/enhancer binding protein beta): acts upstream of or within, IDA (occurs in inferior cervical ganglion) PMID:11684016
- Chl1 (cell adhesion molecule L1-like): involved in, IDA PMID:14761956
- Clcf1 (cardiotrophin-like cytokine factor 1): involved in, NAS PMID:14523086; ISS; IEA; ISO
- Cln3 (CLN3 lysosomal/endosomal transmembrane protein, battenin): acts upstream of or within, IDA PMID:17189291
- Cntf (ciliary neurotrophic factor): involved in, IEA; ISS; IBA; ISO
- Cntfr (ciliary neurotrophic factor receptor): acts upstream of or within, IMP (occurs in cranial ganglion; negatively regulates neuron apoptotic process) PMID:11312299; IMP (occurs in facial nucleus; negatively regulates neuron apoptotic process) PMID:18588528 | involved in, IEA; ISO
- Coro1a (coronin, actin binding protein 1A): acts upstream of or within, IGI with Ngf (negatively regulates neuron apoptotic process) PMID:24270184
- Crlf1 (cytokine receptor-like factor 1): involved in, IBA; IEA; ISO
- Ctnnb1 (catenin beta 1): acts upstream of or within, IGI with Sirt1 PMID:22956852
- Dlx1 (distal-less homeobox 1): acts upstream of or within, IMP (occurs in hippocampus; negatively regulates neuron apoptotic process) PMID:16007083
- Dnajc5 (DnaJ heat shock protein family (Hsp40) member C5): acts upstream of or within, IGI with Snca (negatively regulates neuron apoptotic process) PMID:16269331; IGI with Sncb (negatively regulates neuron apoptotic process) PMID:16269331
- Draxin (dorsal inhibitory axon guidance protein): acts upstream of or within, IMP (negatively regulates neuron apoptotic process) PMID:19808066
- En1 (engrailed 1): involved in, IGI with En2 (occurs in dopaminergic neuron; occurs in midbrain) PMID:15175251; IEA
- En2 (engrailed 2): involved in, IGI with En1 (occurs in dopaminergic neuron; occurs in midbrain) PMID:15175251; IEA
- Epha4 (Eph receptor A4): acts upstream of or within, IMP PMID:29518482
- Erbb3 (erb-b2 receptor tyrosine kinase 3): acts upstream of or within, IMP (occurs in dorsal root ganglion; negatively regulates neuron apoptotic process) PMID:9338783; IMP (occurs in ventral grey horn; negatively regulates neuron apoptotic process) PMID:9338783
- Faim2 (Fas apoptotic inhibitory molecule 2): acts upstream of or within, IMP (negatively regulates neuron apoptotic process) PMID:21209208 | involved in, IBA
- Fbxo7 (F-box protein 7): acts upstream of, ISO
- Fgf8 (fibroblast growth factor 8): acts upstream of or within, IMP (occurs in olfactory epithelium; negatively regulates neuron apoptotic process) PMID:16245339
- Foxb1 (forkhead box B1): involved in, IMP PMID:10662642
- Gba1 (glucosylceramidase beta 1): acts upstream of or within, IMP PMID:17954912
- Gdnf (glial cell line derived neurotrophic factor): acts upstream of or within, IMP PMID:15582775 | involved in, ISS; ISO; IEA
- Gfral (GDNF family receptor alpha like): acts upstream of or within, IDA PMID:16086688
- Grik2 (glutamate receptor, ionotropic, kainate 2 (beta 2)): acts upstream of or within, IGI with Grin1 (occurs in cerebellum granule cell layer; negatively regulates neuron apoptotic process) PMID:10479699
- Grin1 (glutamate receptor, ionotropic, NMDA1 (zeta 1)): acts upstream of or within, IGI with Bax (occurs in trigeminal nucleus) PMID:17077143; IMP (occurs in trigeminal nucleus) PMID:17077143
- Grina (glutamate receptor, ionotropic, N-methyl D-aspartate-associated protein 1 (glutamate binding)): involved in, IBA
- Hdac1 (histone deacetylase 1): involved in, IEA
- Hdgf (heparin binding growth factor): acts upstream of or within, IDA (occurs in CNS neuron (sensu Vertebrata); occurs in hippocampus) PMID:15140875
- Hif1a (hypoxia inducible factor 1, alpha subunit): acts upstream of or within, IMP (occurs in diencephalon; negatively regulates neuron apoptotic process) PMID:12972594
- Hipk2 (homeodomain interacting protein kinase 2): acts upstream of or within, IMP (negatively regulates neuron apoptotic process) PMID:17159989
- Hras (Hras proto-oncogene, GTPase): acts upstream of or within, IDA (occurs in dorsal root ganglion; negatively regulates neuron apoptotic process) PMID:10845775; IGI with Kras (occurs in dorsal root ganglion; negatively regulates neuron apoptotic process) PMID:10845775; IGI with Kras (occurs in trigeminal ganglion; negatively regulates neuron apoptotic process) PMID:10845775; IGI with Kras (occurs in vagus ganglion; negatively regulates neuron apoptotic process) PMID:10845775; 3 more
- Hspd1 (heat shock protein 1 (chaperonin)): involved in, IEA
- Hsph1 (heat shock 105kDa/110kDa protein 1): involved in, TAS PMID:12749852
- Isl1 (ISL1 transcription factor, LIM/homeodomain): involved in, IMP PMID:18849985
- Itsn1 (intersectin 1 (SH3 domain protein 1A)): acts upstream of or within, IMP (negatively regulates neuron apoptotic process) PMID:17875942
- Jun (Jun proto-oncogene, AP-1 transcription factor subunit): acts upstream of or within, IMP (occurs in facial nerve) PMID:15233917
- Kdm2b (lysine (K)-specific demethylase 2B): involved in, IMP PMID:21220025
- Kdr (kinase insert domain protein receptor): involved in, IGI with UniProtKB:O15041 (occurs in hypothalamic gonadotropin-releasing hormone neuron; part of gonadotrophin-releasing hormone neuronal migration to the hypothalamus; occurs in brain) PMID:25985275; ISO; IEA
- Kif14 (kinesin family member 14): involved in, IMP PMID:23308235
- Kras (Kras proto-oncogene, GTPase): acts upstream of or within, IGI with Hras (occurs in dorsal root ganglion; negatively regulates neuron apoptotic process) PMID:10845775; IGI with Hras (occurs in trigeminal ganglion; negatively regulates neuron apoptotic process) PMID:10845775; IGI with Hras (occurs in vagus ganglion; negatively regulates neuron apoptotic process) PMID:10845775; IGI with Nf1 (occurs in dorsal root ganglion; negatively regulates neuron apoptotic process) PMID:10845775; 2 more
- Lig4 (ligase IV, DNA, ATP-dependent): acts upstream of or within, IGI with Trp53 (occurs in cerebral cortex; negatively regulates neuron apoptotic process) PMID:10911993; IGI with Atm (occurs in forebrain) PMID:16777961; IMP (occurs in cerebral cortex; negatively regulates neuron apoptotic process) PMID:9875844
- Lonrf2 (LON peptidase N-terminal domain and ring finger 2): acts upstream of or within, IMP (occurs in motor neuron) PMID:37474791
- Mag (myelin-associated glycoprotein): involved in, IMP PMID:26335717
- Mdga2 (MAM domain containing glycosylphosphatidylinositol anchor 2): acts upstream of or within, IMP PMID:29518482
- Mdk (midkine): involved in, IMP PMID:17230638; IEA; ISO
- Mecp2 (methyl CpG binding protein 2): acts upstream of or within, IMP PMID:17997046
- Mef2c (myocyte enhancer factor 2C): involved in, IDA PMID:18579729; ISO
- Mfsd8 (major facilitator superfamily domain containing 8): acts upstream of or within, IMP PMID:27654426; IMP (occurs in cerebellar granule cell precursor) PMID:30301600
- Msh2 (mutS homolog 2): acts upstream of or within, IMP (occurs in cerebral cortex) PMID:16805809; IMP (occurs in hippocampus) PMID:16805809
- Mt1 (metallothionein 1): involved in, IDA (occurs in CA1 field of hippocampus) PMID:21359432
- Mt3 (metallothionein 3): involved in, IDA (occurs in CA1 field of hippocampus) PMID:21359432
- Nefl (neurofilament, light polypeptide): acts upstream of or within, IMP (occurs in spinal cord; negatively regulates neuron apoptotic process) PMID:10884316; IMP (occurs in spinal cord; negatively regulates neuron apoptotic process) PMID:7946341
- Nes (nestin): acts upstream of or within, IMP (negatively regulates neuron apoptotic process) PMID:20963821
- Nfatc4 (nuclear factor of activated T cells, cytoplasmic, calcineurin dependent 4): involved in, IMP PMID:22586092
- Nfix (nuclear factor I/X): involved in, IMP PMID:29437824
- Ngf (nerve growth factor): acts upstream of or within, IGI with Bax (occurs in superior cervical ganglion; negatively regulates neuron apoptotic process) PMID:11731452; IGI with Coro1a (negatively regulates neuron apoptotic process) PMID:24270184 | involved in, IBA; ISO
- Nppc (natriuretic peptide type C): involved in, IMP PMID:29501420
- Nr4a2 (nuclear receptor subfamily 4, group A, member 2): acts upstream of or within, IMP (negatively regulates neuron apoptotic process) PMID:10585298; IMP (negatively regulates neuron apoptotic process) PMID:20566846 | involved in, ISO
- Nr4a3 (nuclear receptor subfamily 4, group A, member 3): acts upstream of or within, IMP (occurs in hippocampus pyramidal cell layer; negatively regulates neuron apoptotic process) PMID:15456880; IMP (negatively regulates neuron apoptotic process) PMID:20566846
- Nrbp2 (nuclear receptor binding protein 2): involved in, IMP PMID:18619852
- Nrp1 (neuropilin 1): involved in, IMP (occurs in neuroendocrine cell) PMID:21828096
- Ntf3 (neurotrophin 3): acts upstream of or within, IMP (occurs in peripheral nervous system; negatively regulates neuron apoptotic process) PMID:19915564 | involved in, IBA
- Ntf5 (neurotrophin 5): involved in, IBA
- Ntrk1 (neurotrophic tyrosine kinase, receptor, type 1): acts upstream of or within, IGI with Bax (occurs in superior cervical ganglion; negatively regulates neuron apoptotic process) PMID:11731452 | involved in, IMP PMID:8815902; ISO; IEA
- Oxr1 (oxidation resistance 1): acts upstream of or within, IMP (occurs in cerebellum granule cell layer; negatively regulates neuron apoptotic process) PMID:22028674
- Pcdhgc3 (protocadherin gamma subfamily C, 3): acts upstream of or within, IGI with Pcdhgc4 (occurs in cerebral cortex GABAergic interneuron; occurs in neocortex) PMID:32633719; IGI with Pcdhgc5 (occurs in cerebral cortex GABAergic interneuron; occurs in neocortex) PMID:32633719
- Pcdhgc4 (protocadherin gamma subfamily C, 4): acts upstream of or within, IGI with Pcdhgc3 (occurs in cerebral cortex GABAergic interneuron; occurs in neocortex) PMID:32633719; IGI with Pcdhgc5 (occurs in cerebral cortex GABAergic interneuron; occurs in neocortex) PMID:32633719
- Pcdhgc5 (protocadherin gamma subfamily C, 5): acts upstream of or within, IGI with Pcdhgc3 (occurs in cerebral cortex GABAergic interneuron; occurs in neocortex) PMID:32633719; IGI with Pcdhgc5 (occurs in cerebral cortex GABAergic interneuron; occurs in neocortex) PMID:32633719
- Pik3ca (phosphatidylinositol-4,5-bisphosphate 3-kinase catalytic subunit alpha): acts upstream of or within, IMP PMID:12904469
- Pink1 (PTEN induced putative kinase 1): involved in, IMP PMID:18560593; IMP PMID:22511790; IEA; ISO
- Plxnd1 (plexin D1): involved in, IMP (occurs in hypothalamic gonadotropin-releasing hormone neuron; part of gonadotrophin-releasing hormone neuronal migration to the hypothalamus; occurs in brain) PMID:25985275
- Pou4f1 (POU domain, class 4, transcription factor 1): involved in, IMP PMID:20096094; ISS; ISO
- Ppargc1a (peroxisome proliferative activated receptor, gamma, coactivator 1 alpha): acts upstream of or within, IMP (negatively regulates neuron apoptotic process) PMID:20566846
- Prkcg (protein kinase C, gamma): involved in, ISS; ISO; IEA
- Prkn (parkin RBR E3 ubiquitin protein ligase): acts upstream of or within, ISO | involved in, IMP (occurs in dopaminergic neuron; part of cellular response to toxic substance) PMID:12628165; IMP (occurs in midbrain dopaminergic neuron) PMID:19591802; ISO; IEA
- Ptprz1 (protein tyrosine phosphatase receptor type Z, polypeptide 1): involved in, IDA PMID:12573468
- Retreg1 (reticulophagy regulator 1): involved in, IMP PMID:26040720; IBA; IEA
- Rhoa (ras homolog family member A): acts upstream of or within, IMP (occurs in spinal cord; negatively regulates neuron apoptotic process) PMID:15071095
- Rnu12 (RNA U12, small nuclear): involved in, IMP (occurs in retinal bipolar neuron) PMID:25492806
- Rock1 (Rho-associated coiled-coil containing protein kinase 1): acts upstream of or within, IMP (occurs in spinal cord; negatively regulates neuron apoptotic process) PMID:15071095
- Sct (secretin): acts upstream of or within, IMP (negatively regulates neuron apoptotic process) PMID:21159798
- Sirt1 (sirtuin 1): acts upstream of or within, IGI with Ctnnb1 PMID:22956852 | involved in, ISO
- Six1 (sine oculis-related homeobox 1): involved in, IMP PMID:16938278
- Six4 (sine oculis-related homeobox 4): involved in, IMP PMID:16938278
- Slc1a1 (solute carrier family 1 (neuronal/epithelial high affinity glutamate transporter, system Xag), member 1): involved in, IMP PMID:29720605
- Slc25a27 (solute carrier family 25, member 27): acts upstream of or within, IMP PMID:22956852
- Snca (synuclein, alpha): acts upstream of or within, IGI with Dnajc5 (negatively regulates neuron apoptotic process) PMID:16269331 | involved in, ISO
- Sncb (synuclein, beta): acts upstream of or within, IGI with Dnajc5 (negatively regulates neuron apoptotic process) PMID:16269331
- Sod1 (superoxide dismutase 1, soluble): acts upstream of or within, IMP PMID:10464373
- Stambp (STAM binding protein): acts upstream of or within, IMP (occurs in hippocampus CA1; negatively regulates neuron apoptotic process) PMID:11713295
- Stat3 (signal transducer and activator of transcription 3): involved in, IDA PMID:16005025
- Stxbp1 (syntaxin binding protein 1): acts upstream of or within, IMP (occurs in hippocampus; negatively regulates neuron apoptotic process) PMID:15255974
- Syngap1 (synaptic Ras GTPase activating protein 1 homolog (rat)): acts upstream of or within, IMP (occurs in hippocampus; negatively regulates neuron apoptotic process) PMID:15733080
- Tfap2a (transcription factor AP-2, alpha): acts upstream of or within, IGI with Tfap2b (occurs in tail neural crest; negatively regulates neuron apoptotic process) PMID:21539825
- Tfap2b (transcription factor AP-2 beta): acts upstream of or within, IGI with Tfap2a (occurs in tail neural crest; negatively regulates neuron apoptotic process) PMID:21539825
- Tfap2d (transcription factor AP-2, delta): acts upstream of or within, IMP (occurs in midbrain) PMID:21858141
- Tgfb3 (transforming growth factor, beta 3): acts upstream of or within, IMP (negatively regulates neuron apoptotic process) PMID:17159989
- Thap11 (THAP domain containing 11): acts upstream of or within, IMP PMID:26876175
- Tmbim1 (transmembrane BAX inhibitor motif containing 1): involved in, IBA
- Tmbim4 (transmembrane BAX inhibitor motif containing 4): involved in, IMP PMID:24141020
- Trp73 (transformation related protein 73): acts upstream of or within, IDA PMID:10894779; IMP PMID:10894779; IDA PMID:12427836; IMP PMID:12427836; 1 more
- Tyro3 (TYRO3 protein tyrosine kinase 3): acts upstream of or within, IGI with Axl (occurs in forebrain; negatively regulates neuron apoptotic process) PMID:18787040
- Ucp2 (uncoupling protein 2 (mitochondrial, proton carrier)): acts upstream of or within, IMP PMID:22956852
- Vegfa (vascular endothelial growth factor A): involved in, IDA (occurs in neuroendocrine cell) PMID:21828096
- Vstm2l (V-set and transmembrane domain containing 2-like): involved in, IDA PMID:21393573; ISS; ISO; IEA
- Xrcc2 (X-ray repair complementing 2): acts upstream of or within, IGI with Trp53 (occurs in forebrain) PMID:16777961
- Xrcc4 (X-ray repair complementing 4): acts upstream of or within, IMP (occurs in cerebral cortex; negatively regulates neuron apoptotic process) PMID:9875844

Genes annotated directly: involved in, ISS; ISO (5):
Cpeb4, F2r, Ntrk2, Ppt1, Ptk2b

Genes annotated directly: involved in, ISO; IEA (14):
Adora2a, Btg2, Fyn, Gclc, Gclm, Gdf5, Il10, Jak2, Psen1, Rad21, Sigmar1, Star, Tert, Ucn

Genes annotated directly: involved in, ISO (40):
Pdpk1 Arrb1 Il6 Fxn Glp1r Pin1rt1 Ube2v2 Gbe1 Hsp90ab1 Hspg2 Nmnat1 Ilk Arrb2 Mrtfa Smarca4 Fmr1 Prdx2 Crhr1 Hmox1 Amigo2 Epor Lrp1 Esr2 Atg7 Ngfr
Vegfb Grm7 Clu Pin1 Mtnr1b Smo Xiap Pcp4 C5ar1 Nos1 Optn Prdx3 Ccl2 Esr1 Npm1

Genes annotated directly: involved in, ISS; IEA; ISO (8):
Grn Wfs1 Prkci Cited1 Ndnf Fzd9 Tox3 Pla2g3

Genes annotated directly: acts upstream of or within, ISO (4):
Lgmn Fpr2 Set Fpr3

Genes annotated directly: involved in, IEA; ISO (8):
- Fgf20 (fibroblast growth factor 20)
- Il27ra (interleukin 27 receptor, alpha)
- Il6st (interleukin 6 signal transducer)
- Park7 (Parkinson disease (autosomal recessive, early onset) 7)
- Sema3e (sema domain, immunoglobulin domain (Ig), short basic domain, secreted, (semaphorin) 3E)
- Snx6 (sorting nexin 6)
- Sod2 (superoxide dismutase 2, mitochondrial)
- Unc5b (unc-5 netrin receptor B)

Further genes annotated to more specific terms (18):
Atf4 Wnt1 Vps54 Fzd1 Cpe Map2k4 Hyou1 Cx3cr1 Akt1 Cx3cl1 Fgf2 Zpr1 Lcn2 Map3k12 Nono Pycr1 Ptger2 Bag1

GO term: negative regulation of neuron apoptotic process
Any process that stops, prevents, or reduces the frequency, rate or extent of cell death by apoptotic process in neurons.
Identifier: GO:0043524
Synonyms: down regulation of neuron apoptosis; down-regulation of neuron apoptosis; downregulation of neuron apoptosis; negative regulation of programmed cell death, neurons
Parent terms: is a negative regulation of apoptotic process; is a regulation of neuron apoptotic process
Regulates: negatively regulates neuron apoptotic process
Child terms with annotated genes: negative regulation of hippocampal neuron apoptotic process (4); negative regulation of oxidative stress-induced neuron intrinsic apoptotic signaling pathway (15); negative regulation of endoplasmic reticulum stress-induced neuron intrinsic apoptotic signaling pathway (2); negative regulation of motor neuron apoptotic process (7)
